nuclear receptor-mediated steroid hormone signaling pathway
Gallus gallus, Gene Ontology annotations

A nuclear receptor-mediated signaling pathway initiated by a steroid binding to an intracellular receptor of the nuclear receptor protein family, and ending with regulation of a downstream cellular process, e.g. transcription.

Identifier: GO:0030518
Synonyms: intracellular steroid hormone receptor signaling pathway
Parent terms: is a steroid hormone receptor signaling pathway; is a nuclear receptor-mediated signaling pathway
Child terms with annotated genes: estrogen receptor signaling pathway (9); androgen receptor signaling pathway (13); nuclear receptor-mediated corticosteroid signaling pathway (3); progesterone receptor signaling pathway (7)
Aspect: biological process
Evidence codes: IBA biological aspect of ancestor; IEA electronic annotation; ISS sequence or structural similarity

Genes annotated directly (3):
- MED1 (mediator complex subunit 1): involved in, ISS; IEA
- NR3C1 (nuclear receptor subfamily 3 group C member 1): involved in, IBA
- PGR (progesterone receptor): involved in, IBA

Genes annotated directly: involved in, IEA (13):
ABHD2, ESRRB, ESRRG, GPER1, HNF4beta, LOC419080, PAQR7, PAQR8, PDE3A, PPARA, RXRA, RXRG, UBE3A

Further genes annotated to more specific terms (23):
- ZDHHC7 (zinc finger DHHC-type containing 7)
- ESR1 (estrogen receptor 1)
- UBR5 (ubiquitin protein ligase E3 component n-recognin 5)
- AR (androgen receptor)
- KDM4C (lysine demethylase 4C)
- NEDD4 (NEDD4 E3 ubiquitin protein ligase)
- KDM3A (lysine demethylase 3A)
- C1orf116 (C1orf116 homolog)
- PPARGC1B (PPARG coactivator 1 beta)
- RWDD1 (RWD domain containing 1)
- POU4F2 (POU class 4 homeobox 2)
- DDX5 (DEAD-box helicase 5)
- DDX17 (DEAD-box helicase 17)
- WBP2 (WW domain binding protein 2)
- TRIP4 (thyroid hormone receptor interactor 4)
- ESR2 (estrogen receptor 2)
- NKX3-1 (NK3 homeobox 1)
- ZMIZ1 (zinc finger MIZ-type containing 1)
- YWHAH (tyrosine 3-monooxygenase/tryptophan 5-monooxygenase activation protein eta)
- TMF1 (TATA element modulatory factor 1)
- PARK7 (Parkinsonism associated deglycase)
- SRC (SRC proto-oncogene, non-receptor tyrosine kinase)
- A0A8V0XAB0
